# autosomal recessive spinocerebellar ataxia 4

Organism: Saccharomyces cerevisiae S288C
Source: Alliance of Genome Resources disease annotations
Evidence codes: IMP mutant phenotype; ISS sequence or structural similarity

An autosomal recessive cerebellar ataxia characterized by ataxic gait with spasticity, hyperreflexia of the lower limbs, and mitochondrial defects that has material basis in homozygous or compound heterozygous mutation in the VPS13D gene on chromosome 1p36.22-p36.21.

Associated genes (1):
- VPS13 (membrane morphogenesis protein VPS13): implicated, IMP PMID:34201352; ISS based on VPS13D (Hsa) PMID:34201352

Identifier: DOID:0111611
Synonyms: autosomal recessive cerebellar ataxia-saccadic intrusion syndrome; SCA24; SCAR4; SCASI; spinocerebellar ataxia 24; spinocerebellar ataxia with saccadic intrusions
Parent terms: is a autosomal recessive cerebellar ataxia
